# Rho GDP-dissociation inhibitor activity

Organism: Canis lupus familiaris
Source: Gene Ontology annotations
Aspect: molecular function
Evidence codes: IBA biological aspect of ancestor; IEA electronic annotation

Prevents the dissociation of GDP from the small GTPase Rho, thereby preventing GTP from binding.

Genes annotated directly (3):
- ARHGDIG (Rho GDP dissociation inhibitor gamma): enables, IEA; IBA
- ARHGDIB (Rho GDP dissociation inhibitor beta): enables, IEA; IBA
- ARHGDIA (Rho GDP dissociation inhibitor alpha): enables, IEA; IBA

Identifier: GO:0005094
Parent terms: is a GDP-dissociation inhibitor activity
